GO term: low-density lipoprotein particle receptor activity
Species: Xenopus tropicalis
Database: Gene Ontology annotations
Description: Combining with a low-density lipoprotein particle and delivering the low-density lipoprotein particle into the cell via endocytosis.
Identifier: GO:0005041
Synonyms: LDL receptor; LDLR activity
Parent terms: is a lipoprotein particle receptor activity
Aspect: molecular function
Evidence codes: IBA biological aspect of ancestor; IEA electronic annotation

Genes annotated directly (1):
- cxcl16 (C-X-C motif chemokine ligand 16): enables, IEA

Genes annotated directly: enables, IBA (6):
- cd36l (CD36 molecule (thrombospondin receptor)-like)
- ldlr (low density lipoprotein receptor)
- cd36 (CD36 molecule (CD36 blood group))
- stab2 (stabilin 2)
- lrp10 (LDL receptor related protein 10)
- lrp1 (LDL receptor related protein 1)
